# HP_URETHRAL_FISTULA

Organism: Homo sapiens
Source: MSigDB 2026.2.Hs, Human Phenotype Ontology

Urethral fistula. The presence of an abnormal connection between the urethra and another organ or the skin. [https://orcid.org/0000-0002-0736-9199]

Members (9):
CACHD1 DYNC2H1 DYNC2I1 DYNC2I2 IFT80 MID1 RNU12 UBR1 WDR35

Exact source: HP:0010480
